pinocytosis
Homo sapiens, Harmonizome dataset GO Biological Process Annotations 2025

An endocytosis process that results in the uptake of liquid material by cells from their external environment; literally 'cell drinking'. Liquid is enclosed in vesicles, called pinosomes, formed by invagination of the plasma membrane. (Gene Ontology, GO_0006907)

Link: http://amigo.geneontology.org/amigo/term/GO:0006907
Set type: biological process
Association: gene-biological process associations from curated gene annotations
Measurement: association by literature curation

Genes (11):
- PPT1 (palmitoyl-protein thioesterase 1)
- SNX5 (sorting nexin 5)
- KCNN4 (potassium calcium-activated channel subfamily N member 4)
- RAB34 (RAB34, member RAS oncogene family)
- PYCARD (PYD and CARD domain containing)
- MAPKAPK2 (MAPK activated protein kinase 2)
- MAPKAPK3 (MAPK activated protein kinase 3)
- DOCK2 (dedicator of cytokinesis 2)
- CARMIL1 (capping protein regulator and myosin 1 linker 1)
- SNX33 (sorting nexin 33)
- AHSG (alpha 2-HS glycoprotein)
